Gene set: mir32
Organism: Homo sapiens
Source: Harmonizome dataset GeneRIF Biological Term Annotations
Set type: biological term
Association: gene-biological term associations from literature-supported statements describing functions of genes
Measurement: association by literature curation
microRNA 32. microRNAs (miRNAs) are short (20-24 nt) non-coding RNAs that are involved in post-transcriptional regulation of gene expression in multicellular organisms by affecting both the stability and translation of mRNAs. miRNAs are transcribed by RNA polymerase II as part of capped and polyadenylated primary transcripts (pri-miRNAs) that can be either protein-coding or non-coding. The primary transcript is cleaved by the Drosha ribonuclease III enzyme to produce an approximately 70-nt stem-loop precursor miRNA (pre-miRNA), which is further cleaved by the cytoplasmic Dicer ribonuclease to generate the mature miRNA and antisense miRNA star (miRNA*) products. The mature miRNA is incorporated into a RNA-induced silencing complex (RISC), which recognizes target mRNAs through imperfect base pairing with the miRNA and most commonly results in translational inhibition or destabilization of the target mRNA. The RefSeq represents the predicted microRNA stem-loop. [provided by RefSeq, Sep 2009] (NCBI Entrez Gene Database, 407036)

Genes (7):
- BTG2 (BTG anti-proliferation factor 2)
- DSPP (dentin sialophosphoprotein)
- MIR32 (microRNA 32)
- MIR586 (microRNA 586)
- MIR885 (microRNA 885)
- PTEN (phosphatase and tensin homolog)
- SOX9 (SRY-box transcription factor 9)
